pre-miRNA processing
Gallus gallus, Gene Ontology annotations

A process involved in the conversion of a pre-microRNA transcript into a mature microRNA molecule.

Identifier: GO:0031054
Synonyms: pre-microRNA processing
Parent terms: is a miRNA processing
Aspect: biological process
Evidence codes: IBA biological aspect of ancestor; IEA electronic annotation; ISS sequence or structural similarity

Genes annotated directly (4):
- DROSHA (drosha ribonuclease III): involved in, IEA; IBA
- DICER1 (dicer 1, ribonuclease III): involved in, IEA; IBA; ISS
- LIN28B (lin-28 homolog B): involved in, ISS; IBA
- LIN28A (lin-28 homolog A): involved in, IBA; IEA; ISS

Genes annotated directly: involved in, IBA; IEA (4):
- AGO4 (argonaute 4, RISC catalytic component)
- AGO2 (argonaute 2, RISC catalytic component)
- AGO3 (argonaute 3, RISC catalytic component)
- AGO1 (argonaute 1, RISC catalytic component)

Genes annotated directly: involved in, IEA (4):
- BCDIN3D (BCDIN3 domain containing RNA methyltransferase)
- TARBP2 (TARBP2, RISC loading complex RNA binding subunit)
- ZCCHC11 (zinc finger CCHC-type containing 11)
- ZCCHC6 (zinc finger CCHC-type containing 6)
